Organism: Saccharomyces cerevisiae S288C
Source: Gene Ontology annotations
Aspect: biological process
Evidence codes: IEA electronic annotation

Genes annotated directly (1):
- RAD51 (recombinase RAD51): involved in, IEA

GO term: mitotic recombination-dependent replication fork processing
Replication fork processing that includes recombination between DNA near the arrested fork and homologous sequences. Proteins involved in homologous recombination are required for replication restart.
Identifier: GO:1990426
Synonyms: homologous recombination-dependent replication fork processing; mitotic recombination involved in collapsed replication fork processing; mitotic recombination involved in recovery from replication fork arrest; mitotic recombination involved in recovery from replication fork stalling
Parent terms: is a replication fork processing; is a mitotic DNA replication maintenance of fidelity
